Organism: Rattus norvegicus
Source: Alliance of Genome Resources disease annotations
Evidence codes: IEA electronic annotation

Associated genes (1):
- Elp1 (elongator acetyltransferase complex subunit 1): implicated via orthology, IEA based on ELP1 (Hsa)

Further genes annotated to more specific terms (5):
- Fkbp14 (FKBP prolyl isomerase 14)
- Trpv4 (transient receptor potential cation channel, subfamily V, member 4)
- Srd5a3 (steroid 5 alpha-reductase 3)
- Nfix (nuclear factor I X)
- Clec3b (C-type lectin domain family 3, member B)

Disease: kyphosis
A bone structure disease that has material basis in an abnormal curvature located in vertebral column.
Identifier: DOID:4667
Synonyms: kyphoses; kyphosis deformity of spine
Parent terms: is a Spinal Curvatures
Child terms with annotated genes: Kahrizi syndrome (1); parastremmatic dwarfism (1); Scheuermann's disease (2); Kyphoscoliosis (1)
